tumor necrosis factor receptor activity
Gallus gallus, Gene Ontology annotations

Combining with tumor necrosis factor, a proinflammatory cytokine produced by monocytes and macrophages, to initiate a change in cell function.

Identifier: GO:0005031
Synonyms: TNF receptor activity; tumor necrosis factor-activated receptor activity
Parent terms: is a death receptor activity
Aspect: molecular function
Evidence codes: IBA biological aspect of ancestor; IEA electronic annotation

Genes annotated directly (6):
- TNFRSF11A (TNF receptor superfamily member 11a): enables, IBA; IEA
- FAS (Fas cell surface death receptor): enables, IBA; IEA
- EDA2R (ectodysplasin A2 receptor): enables, IEA
- TNFRSF4 (TNF receptor superfamily member 4): enables, IEA
- TNFRSF18 (TNF receptor superfamily member 18): enables, IEA
- TNFRSF1B (TNF receptor superfamily member 1B): enables, IEA; IBA
